Organism: Homo sapiens
Source: Harmonizome dataset GeneSigDB Published Gene Signatures
Set type: PubMedID
Association: gene-PubMedID associations by PubMedID of publication reporting gene signature
Measurement: association by data aggregation

Genes (28):
- AANAT (aralkylamine N-acetyltransferase)
- ABR (ABR activator of RhoGEF and GTPase)
- ADRB2 (adrenoceptor beta 2)
- AOC2 (amine oxidase copper containing 2)
- ATP5PF (ATP synthase peripheral stalk subunit F6)
- CHI3L1 (chitinase 3 like 1)
- CHST1 (carbohydrate sulfotransferase 1)
- CYBB (cytochrome b-245 beta chain)
- DBP (D-box binding PAR bZIP transcription factor)
- DGKD (diacylglycerol kinase delta)
- EIF5 (eukaryotic translation initiation factor 5)
- GARS1 (glycyl-tRNA synthetase 1)
- GSTM4 (glutathione S-transferase mu 4)
- HLA-DMB (major histocompatibility complex, class II, DM beta)
- HSF2 (heat shock transcription factor 2)
- KCNN4 (potassium calcium-activated channel subfamily N member 4)
- METAP2 (methionyl aminopeptidase 2)
- METTL1 (methyltransferase 1, tRNA methylguanosine)
- MIPEP (mitochondrial intermediate peptidase)
- PEX13 (peroxisomal biogenesis factor 13)
- POU6F1 (POU class 6 homeobox 1)
- PPIB (peptidylprolyl isomerase B)
- PPM1G (protein phosphatase, Mg2+/Mn2+ dependent 1G)
- RELB (RELB proto-oncogene, NF-kB subunit)
- SCG2 (secretogranin II)
- SLC35G6 (solute carrier family 35 member G6)
- SPINK2 (serine peptidase inhibitor Kazal type 2)
- XRCC3 (X-ray repair cross complementing 3)

Gene list: 12598313-Table4
Study: PMID:12598313
Link: http://genesigdb.org/genesigdb/signaturedetail.jsp?signatureId=12598313-Table4
